Organism: Homo sapiens
Source: Probes & Drugs

Targets (30):
- 1272966: biochemical pActivity 7.56
- AMPC: biochemical pActivity 4.75
- AQP1 (aquaporin 1 (Colton blood group)): inhibitor
- BLM (BLM RecQ like helicase): biochemical pActivity 4.95
- CA: biochemical pActivity 7.8; cellular pActivity 7.8
- CA1 (carbonic anhydrase 1): inhibitor; biochemical pActivity 6.6; cellular pActivity 7.0; drug target
- CA11 (carbonic anhydrase 11 (inactive)): biochemical pActivity 8.24
- CA12 (carbonic anhydrase 12): inhibitor; biochemical pActivity 8.24; cellular pActivity 7.02
- CA13 (carbonic anhydrase 13): inhibitor; biochemical pActivity 7.77
- CA14 (carbonic anhydrase 14): inhibitor; biochemical pActivity 7.49
- CA15: biochemical pActivity 7.14
- CA2 (carbonic anhydrase 2): inhibitor; biochemical pActivity 7.92; cellular pActivity 6.86
- CA3 (carbonic anhydrase 3): inhibitor; biochemical pActivity 4.7
- CA4 (carbonic anhydrase 4): inhibitor; biochemical pActivity 7.36
- CA5A (carbonic anhydrase 5A): biochemical pActivity 8.74
- CA5B (carbonic anhydrase 5B): biochemical pActivity 8.74
- CA6 (carbonic anhydrase 6): biochemical pActivity 7.96
- CA7 (carbonic anhydrase 7): inhibitor; biochemical pActivity 8.6
- CA9 (carbonic anhydrase 9): biochemical pActivity 7.6; cellular pActivity 7.28
- CAH2: biochemical pActivity 7.11
- CAN2: biochemical pActivity 7.98
- CYNT: biochemical pActivity 7.69
- CYP21A2 (cytochrome P450 family 21 subfamily A member 2): biochemical pActivity 6.97
- KMT2A (lysine methyltransferase 2A): biochemical pActivity 5.05
- MEN1 (menin 1): biochemical pActivity 5.05
- MTCA1: biochemical pActivity 6.32
- MTCA2: biochemical pActivity 8.05
- NCE103: biochemical pActivity 6.88
- THRB (thyroid hormone receptor beta): biochemical pActivity 5.75
- TTR (transthyretin): biochemical pActivity 4.68

Compound: ACETAZOLAMIDE
